# Acanthosis nigricans

Organism: Homo sapiens
Source: Human Phenotype Ontology gene annotations

A dermatosis characterized by thickened, hyperpigmented plaques, typically on the intertriginous surfaces and neck.

Genes with this phenotype in their diseases (63):
- CLDN1 (claudin 1): Neonatal ichthyosis-sclerosing cholangitis syndrome (ORPHA:59303, occasional)
- AGPAT2 (1-acylglycerol-3-phosphate O-acyltransferase 2): congenital generalized lipodystrophy type 1 (OMIM:608594, 7/8)
- SPINK5 (serine peptidase inhibitor Kazal type 5): Netherton syndrome (ORPHA:634, frequent)
- INSR (insulin receptor): Rabson-Mendenhall syndrome (OMIM:262190); Donohue syndrome (ORPHA:508, frequent); insulin-resistance syndrome type A (OMIM:610549, 2/2); 2 more
- PHLDB1 (pleckstrin homology like domain family B member 1): osteogenesis imperfecta, type 23 (OMIM:620639, 3/5)
- COPB1 (coat protein complex I subunit beta 1): Baralle-Macken syndrome (OMIM:619255, 2/6)
- XRCC4 (X-ray repair cross complementing 4): short stature, microcephaly, and endocrine dysfunction (OMIM:616541)
- SUPT16H (SPT16 homolog, facilitates chromatin remodeling subunit): 14q11.2 microduplication syndrome (ORPHA:261229, occasional)
- PSMB8 (proteasome 20S subunit beta 8): proteasome-associated autoinflammatory syndrome 1 (OMIM:256040, 2/9)
- NEUROD1 (neuronal differentiation 1): MODY (ORPHA:552)
- AFF4 (ALF transcription elongation factor 4): Cognitive impairment-coarse facies-heart defects-obesity-pulmonary involvement-short stature-skeletal dysplasia syndrome (ORPHA:444077, occasional)
- POLR3A (RNA polymerase III subunit A): Wiedemann-Rautenstrauch syndrome (ORPHA:3455, frequent)
- BSCL2 (BSCL2 lipid droplet biogenesis associated, seipin): congenital generalized lipodystrophy type 2 (OMIM:269700, 4/4); Progressive encephalopathy-severe neurodegeneration-lipodystrophy syndrome (ORPHA:363400, occasional)
- GPR101 (G protein-coupled receptor 101): Acromegaly (ORPHA:963, occasional); Chromosome Xq26.3 Duplication Syndrome (OMIM:300942, 2/12)
- AIP (AHR interacting HSP90 co-chaperone): Acromegaly (ORPHA:963, occasional)
- NSMCE2 (NSE2 SUMO ligase component of SMC5/6 complex): Seckel syndrome 10 (OMIM:617253)
- HRAS (HRas proto-oncogene, GTPase): Costello syndrome (ORPHA:3071, very frequent); Costello syndrome (OMIM:218040)
- PCSK1 (proprotein convertase subtilisin/kexin type 1): Obesity due to prohormone convertase I deficiency (ORPHA:71528, occasional)
- CYP19A1 (cytochrome P450 family 19 subfamily A member 1): Aromatase deficiency (ORPHA:91, frequent)
- CACHD1 (cache domain containing 1): Davis-Wells syndrome (OMIM:621566, 1/6)
- LIPE (lipase E, hormone sensitive type): LIPE-related familial partial lipodystrophy (ORPHA:435660, very frequent); LIPE-related familial partial lipodystrophy (OMIM:615980, 1/3)
- PDX1 (pancreatic and duodenal homeobox 1): MODY (ORPHA:552)
- CIDEC (cell death inducing DFFA like effector c): CIDEC-related familial partial lipodystrophy (OMIM:615238, 1/1); CIDEC-related familial partial lipodystrophy (ORPHA:435651, very frequent)
- JUP (junction plakoglobin): Naxos disease (ORPHA:34217, occasional)
- GCK (glucokinase): MODY (ORPHA:552)
- ELOVL1 (ELOVL fatty acid elongase 1): ichthyotic keratoderma, spasticity, hypomyelination, and dysmorphic facial features (OMIM:618527)
- MC4R (melanocortin 4 receptor): Obesity due to melanocortin 4 receptor deficiency (ORPHA:71529, occasional)
- KLF11 (KLF transcription factor 11): MODY (ORPHA:552)
- NOTCH3 (notch receptor 3): familial partial lipodystrophy type 1 (OMIM:608600)
- PEX1 (peroxisomal biogenesis factor 1): Deafness-enamel hypoplasia-nail defects syndrome (ORPHA:3220, occasional)
- FGFR3 (fibroblast growth factor receptor 3): severe achondroplasia-developmental delay-acanthosis nigricans syndrome (OMIM:616482, 3/4); Crouzon syndrome-acanthosis nigricans syndrome (OMIM:612247, 4/4); Thanatophoric dysplasia type 2 (ORPHA:93274, occasional); 5 more
- APPL1 (adaptor protein, phosphotyrosine interacting with PH domain and leucine zipper 1): MODY (ORPHA:552)
- ALMS1 (ALMS1 centrosome and basal body associated protein): Alström syndrome (ORPHA:64, frequent); Alstrom syndrome (OMIM:203800)
- HSD11B1 (hydroxysteroid 11-beta dehydrogenase 1): cortisone reductase deficiency 2 (OMIM:614662, 1/2)
- PLIN1 (perilipin 1): PLIN1-related familial partial lipodystrophy (ORPHA:280356, obligate); PLIN1-related familial partial lipodystrophy (OMIM:613877, 3/3)
- TFE3 (transcription factor binding to IGHM enhancer 3): intellectual developmental disorder, X-linked, syndromic, with pigmentary mosaicism and coarse facies (OMIM:301066, 1/2)
- ESR1 (estrogen receptor 1): Estrogen resistance syndrome (ORPHA:785, frequent); estrogen resistance syndrome (OMIM:615363)
- BLK (BLK proto-oncogene, Src family tyrosine kinase): MODY (ORPHA:552)
- PSMD12 (proteasome 26S subunit, non-ATPase 12): Stankiewicz-Isidor syndrome (OMIM:617516, 1/6)
- PAX4 (paired box 4): MODY (ORPHA:552)
- INS (insulin): MODY (ORPHA:552)
- POMC (proopiomelanocortin): Obesity due to pro-opiomelanocortin deficiency (ORPHA:71526, occasional)
- FGFR2 (fibroblast growth factor receptor 2): Cutis gyrata-acanthosis nigricans-craniosynostosis syndrome (ORPHA:1555, very frequent); Beare-Stevenson cutis gyrata syndrome (OMIM:123790, 1/1); Crouzon syndrome (ORPHA:207, occasional)
- AKT2 (AKT serine/threonine kinase 2): AKT2-related familial partial lipodystrophy (ORPHA:79085, very frequent)
- CAV1 (caveolin 1): congenital generalized lipodystrophy type 3 (OMIM:612526); partial lipodystrophy, congenital cataracts, and neurodegeneration syndrome (OMIM:606721, 2/3)
- CHD8 (chromodomain helicase DNA binding protein 8): 14q11.2 microduplication syndrome (ORPHA:261229, occasional)
- PSMB4 (proteasome 20S subunit beta 4): proteasome-associated autoinflammatory syndrome 3 (OMIM:617591)
- CEL (carboxyl ester lipase): MODY (ORPHA:552)
- BUB1 (BUB1 mitotic checkpoint serine/threonine kinase): microcephaly 30, primary, autosomal recessive (OMIM:620183, 1/2)
- SMARCD2 (SWI/SNF related BAF chromatin remodeling complex subunit D2): specific granule deficiency 2 (OMIM:617475, 1/3)
- PLAAT3 (phospholipase A and acyltransferase 3): lipodystrophy, familial partial, type 9 (OMIM:620683, 5/7)
- ADRA2A (adrenoceptor alpha 2A): lipodystrophy, familial partial, type 8 (OMIM:620679, 1/2)
- PEX6 (peroxisomal biogenesis factor 6): Deafness-enamel hypoplasia-nail defects syndrome (ORPHA:3220, occasional)
- ABCC8 (ATP binding cassette subfamily C member 8): MODY (ORPHA:552)
- APOA1 (apolipoprotein A1): (OMIM:620657, 1/1)
- PPARG (peroxisome proliferator activated receptor gamma): PPARG-related familial partial lipodystrophy (OMIM:604367, 1/3); PPARG-related familial partial lipodystrophy (ORPHA:79083, occasional)
- HNF4A (hepatocyte nuclear factor 4 alpha): MODY (ORPHA:552)
- JARID2 (jumonji and AT-rich interaction domain containing 2): developmental delay with variable intellectual disability and dysmorphic facies (OMIM:620098, 1/16)
- CUL4B (cullin 4B): X-linked intellectual disability, Cabezas type (ORPHA:85293, occasional)
- KCNJ11 (potassium inwardly rectifying channel subfamily J member 11): MODY (ORPHA:552)
- PKDCC (protein kinase domain containing, cytoplasmic): rhizomelic limb shortening with dysmorphic features (OMIM:618821, 1/2)
- HNF1A (HNF1 homeobox A): MODY (ORPHA:552)
- LMNA (lamin A/C): mandibuloacral dysplasia with type A lipodystrophy (OMIM:248370, 10/10); Autosomal semi-dominant severe lipodystrophic laminopathy (ORPHA:280365, frequent); Familial partial lipodystrophy, Köbberling type (ORPHA:79084, occasional); 2 more

Genes in whose patients this phenotype was looked for and not seen (1):
- CAVIN1 (caveolae associated protein 1): congenital generalized lipodystrophy type 4 (OMIM:613327, 0/5)

Identifier: HP:0000956
Synonyms: Darkened and thickened skin; Keratosis nigricans
Parent terms: is a Epidermal thickening
